PMC3858414-NIHMS492171-supplement-1.pdf-10-EPHB2 EPHB2
Homo sapiens, Enrichr library Rummagene kinases

Study: PMC3858414
Set type: gene sets mined from supplementary tables of open-access papers
Resource: https://rummagene.com/

Genes (41):
- AGPS (alkylglycerone phosphate synthase)
- ARHGAP25 (Rho GTPase activating protein 25)
- C2 (complement C2)
- CASP1 (caspase 1)
- CD24 (CD24 molecule)
- CD27 (CD27 molecule)
- CD36 (CD36 molecule (CD36 blood group))
- CYLD (CYLD lysine 63 deubiquitinase)
- DDX60 (DExD/H-box helicase 60)
- EVI2A (ecotropic viral integration site 2A)
- FAIM2 (Fas apoptotic inhibitory molecule 2)
- FBN2 (fibrillin 2)
- GFI1 (growth factor independent 1 transcriptional repressor)
- GPR18 (G protein-coupled receptor 18)
- GPX2 (glutathione peroxidase 2)
- GSDME (gasdermin E)
- HAL (histidine ammonia-lyase)
- IGF2BP3 (insulin like growth factor 2 mRNA binding protein 3)
- KLRD1 (killer cell lectin like receptor D1)
- LGALS2 (galectin 2)
- LILRA1 (leukocyte immunoglobulin like receptor A1)
- LILRA2 (leukocyte immunoglobulin like receptor A2)
- LILRA3 (leukocyte immunoglobulin like receptor A3)
- LILRA4 (leukocyte immunoglobulin like receptor A4)
- LILRA6 (leukocyte immunoglobulin like receptor A6)
- LILRB1 (leukocyte immunoglobulin like receptor B1)
- LILRB2 (leukocyte immunoglobulin like receptor B2)
- LILRB5 (leukocyte immunoglobulin like receptor B5)
- MARCHF1 (membrane associated ring-CH-type finger 1)
- NMI (N-myc and STAT interactor)
- PTHLH (parathyroid hormone like hormone)
- RAB27A (RAB27A, member RAS oncogene family)
- RAB29 (RAB29, member RAS oncogene family)
- RIPOR2 (RHO family interacting cell polarization regulator 2)
- RUBCNL (rubicon like autophagy enhancer)
- SEC24A (SEC24 homolog A, COPII component)
- SEL1L3 (SEL1L family member 3)
- SLC16A1 (solute carrier family 16 member 1)
- STK17B (serine/threonine kinase 17b)
- UBE2L6 (ubiquitin conjugating enzyme E2 L6)
- WNT5A (Wnt family member 5A)
